# regulation of heart morphogenesis

Organism: Mus musculus
Source: Gene Ontology annotations
Aspect: biological process
Evidence codes: IMP mutant phenotype

Any process that modulates the frequency, rate or extent of heart morphogenesis.

Genes annotated directly (1):
- Smo (smoothened, frizzled class receptor): involved in, IMP PMID:11517919

Further genes annotated to more specific terms (8):
- Bmp2 (bone morphogenetic protein 2)
- Bmp4 (bone morphogenetic protein 4)
- Dkk1 (dickkopf WNT signaling pathway inhibitor 1)
- Gata5 (GATA binding protein 5)
- Mesp1 (mesoderm posterior 1)
- Rbpj (recombination signal binding protein for immunoglobulin kappa J region)
- Robo1 (roundabout guidance receptor 1)
- Robo2 (roundabout guidance receptor 2)

Identifier: GO:2000826
Parent terms: is a regulation of animal organ morphogenesis
Regulates: regulates heart morphogenesis
Child terms with annotated genes: heart induction (8)
